Organism: Homo sapiens
Source: miEAA, miRTarBase mature

microRNAs (34):
hsa-miR-106a-5p hsa-miR-106b-5p hsa-miR-150-5p hsa-miR-17-5p hsa-miR-186-3p hsa-miR-193b-5p hsa-miR-20a-5p hsa-miR-20b-5p hsa-miR-26b-5p hsa-miR-302a-3p hsa-miR-302b-3p hsa-miR-302c-3p hsa-miR-302d-3p hsa-miR-302e hsa-miR-3170 hsa-miR-372-3p hsa-miR-373-3p hsa-miR-4731-5p hsa-miR-512-3p hsa-miR-519d-3p hsa-miR-520a-3p hsa-miR-520b-3p hsa-miR-520c-3p hsa-miR-520d-3p hsa-miR-520e-3p
hsa-miR-520g-3p hsa-miR-520h hsa-miR-526b-3p hsa-miR-5589-5p hsa-miR-6778-3p hsa-miR-6807-5p hsa-miR-6855-5p hsa-miR-7155-5p hsa-miR-93-5p

microRNA set: BMP8B
